NLRP1 inflammasome complex assembly
Rattus norvegicus, Gene Ontology annotations

The aggregation, arrangement and bonding together of a set of components to form a NLRP1 inflammasome complex.

Identifier: GO:1904784
Synonyms: NALP1 inflammasome complex assembly; NALP1 inflammasome complex formation; NLRP1 inflammasome complex formation
Parent terms: is a canonical inflammasome complex assembly
Aspect: biological process
Evidence codes: ISO sequence orthology

Genes annotated directly (1):
- Nlrp1a (NLR family, pyrin domain containing 1A): involved in, ISO
